M15.57
Homo sapiens, BloodGen3 blood transcription modules

Module aggregate: A26
Method: co-expression across 16 blood transcriptome conditions

Genes (26):
- ZNF622 (zinc finger protein 622)
- VRK3 (VRK serine/threonine kinase 3)
- UBE2G1 (ubiquitin conjugating enzyme E2 G1)
- KATNB1 (katanin regulatory subunit B1)
- RPL36AL (ribosomal protein L36a like)
- STX5 (syntaxin 5)
- CALM3 (calmodulin 3)
- PSME1 (proteasome activator subunit 1)
- ZNF407 (zinc finger protein 407)
- VIPAS39 (VPS33B interacting protein, apical-basolateral polarity regulator, spe-39 homolog)
- HS.406106
- SRA1 (steroid receptor RNA activator 1)
- STX12 (syntaxin 12)
- CAPZB (capping actin protein of muscle Z-line subunit beta)
- BABAM2 (BRISC and BRCA1 A complex member 2)
- DENND1C (DENN domain containing 1C)
- SLC10A3 (solute carrier family 10 member 3)
- TM9SF4 (transmembrane 9 superfamily member 4)
- C1orf162 (chromosome 1 open reading frame 162)
- TM9SF1 (transmembrane 9 superfamily member 1)
- LOC650029
- EIF4H (eukaryotic translation initiation factor 4H)
- GLE1 (GLE1 RNA export mediator)
- DCAF7 (DDB1 and CUL4 associated factor 7)
- BAD (BCL2 associated agonist of cell death)
- COX15 (cytochrome c oxidase assembly factor COX15)
